Gene set: regulation of mitotic cell cycle phase transition
Species: Homo sapiens
Database: Harmonizome dataset GO Biological Process Annotations 2015
Description: Any process that modulates the frequency, rate or extent of mitotic cell cycle phase transition. (Gene Ontology, GO_1901990)
Link: http://amigo.geneontology.org/amigo/term/GO:1901990
Set type: biological process

Genes (207):
AIF1, ANAPC1, ANAPC10, ANAPC11, ANAPC2, ANAPC4, ANAPC5, ANAPC7, ANKRD17, ANXA1, APC, APEX1, APP, ATM, BCL2, BID, BRD4, BRD7, BUB1, BUB1B, BUB3, CAMK2D, CASP2, CCNA1, CCNA2,
CCNB3, CCND1, CDC16, CDC20, CDC23, CDC26, CDC27, CDC45, CDC6, CDC7, CDC73, CDK10, CDK2, CDK4, CDKN1A, CDKN1B, CDKN2B, CENPE, CENPF, CHEK1, CLSPN, COP1, CRADD, CSNK2A1, CSNK2A2,
CTC1, CTDSP1, CTDSP2, CTDSPL, CUL3, CUL4A, CUL4B, CYP1A1, DACT1, DBF4B, DDB1, DDX3X, DLGAP5, E2F1, E2F7, ECD, ERCC2, ERCC3, ESPL1, EZH2, FBXO31, FBXO5, FBXO7, FHL1, GIGYF2,
GML, GTSE1, HACD1, HASPIN, HUS1, HUS1B, ID2, INO80, JADE1, KANK2, KCNA5, KCNH5, KIF14, KLHL22, LSM10, LSM11, MAD1L1, MAD2L1, MAD2L2, MDM2, MEPCE, MTBP, MUC1, MYO16, NACC2,
NAE1, NEK6, NSMCE2, PBX1, PDPN, PHOX2B, PID1, PIDD1, PKD2, PKIA, PLCB1, PLK1, PLK5, PLRG1, PML, PPP1R1C, PRKDC, PRMT2, PSMA1, PSMA2, PSMA3, PSMA4, PSMA5, PSMA6, PSMA7,
PSMA8, PSMB1, PSMB10, PSMB11, PSMB2, PSMB3, PSMB4, PSMB5, PSMB6, PSMB7, PSMB8, PSMB9, PSMC1, PSMC2, PSMC3, PSMC4, PSMC5, PSMC6, PSMD1, PSMD10, PSMD11, PSMD12, PSMD13, PSMD14, PSMD2,
PSMD3, PSMD4, PSMD5, PSMD6, PSMD7, PSMD8, PSMD9, PSME1, PSME2, PSME3, PSME4, PSMF1, PSMG2, PTEN, PTPN6, RAB11A, RAD51B, RAD51C, RB1, RCC2, RFWD3, RGCC, RNASEH2B, RPA2, RPS27A,
RPS27L, SENP2, SIN3A, SLFN11, SMARCA4, SMC5, SOX4, STIL, TEX14, TICRR, TJP3, TMOD3, TP53, TP63, TP73, TPR, TRIAP1, TTK, UBA52, UBB, UBC, UBE2C, UBE2D1, UBE2E1, UBE2E2,
USP44, USP47, VPS4B, WNT10B, XPC, ZNF207, ZNF655
